microRNA set: IL-6-type cytokine receptor ligand interactions
Species: Homo sapiens
Database: miEAA, miRPathDB Reactome mature

microRNAs (3):
hsa-miR-223-3p, hsa-miR-125b-5p, hsa-miR-346
